amyloid precursor protein metabolic process
Macaca mulatta, Gene Ontology annotations

The chemical reactions and pathways involving amyloid precursor protein (APP), the precursor of amyloid-beta, a glycoprotein associated with Alzheimer's disease.

Identifier: GO:0042982
Synonyms: amyloid precursor protein metabolism; APP metabolic process; APP metabolism
Parent terms: is a protein metabolic process
Child terms with annotated genes: amyloid precursor protein catabolic process (14)
Aspect: biological process
Evidence codes: IBA biological aspect of ancestor; IEA electronic annotation

Genes annotated directly (1):
- TMCC2 (transmembrane and coiled-coil domain family 2): involved in, IBA; IEA

Genes annotated directly: involved in, IEA (7):
APH1A, APOE, LDLRAP1, NCSTN, NSG1, PSEN1, PSENEN

Further genes annotated to more specific terms (10):
BACE1, ABCG1, APOA1, CLN3, ABCA7, ADAM17, ADAM19, APH1B, ADAM10, PSEN2
